Organism: Caenorhabditis elegans
Source: Gene Ontology annotations
Aspect: molecular function
Evidence codes: IEA electronic annotation

Genes annotated directly (1):
- F28C6.8: enables, IEA

GO term: phosphatidylglycerophosphatase activity
Catalysis of the reaction: phosphatidylglycerophosphate + H2O = phosphatidylglycerol + phosphate.
Identifier: GO:0008962
Parent terms: is a phosphatase activity
